egl-27 (Egg-laying defective protein 27;GATA-type domain-containing protein)
Caenorhabditis elegans, GTRD 18.06

Method: at least one ChIP-seq meta-cluster of the factor in the promoter, -1000 to +100 bp from the transcription start site

Bound genes (2579):
21ur-10079, 21ur-10205, 21ur-10250, 21ur-10289, 21ur-10291, 21ur-10433, 21ur-10474, 21ur-10524, 21ur-10547, 21ur-10581, 21ur-10710, 21ur-10803, 21ur-1087, 21ur-10890, 21ur-10927, 21ur-11063, 21ur-11069, 21ur-11187, 21ur-11359, 21ur-11431, 21ur-11432, 21ur-11557, 21ur-11572, 21ur-11631, 21ur-11734,
21ur-11780, 21ur-11836, 21ur-11966, 21ur-12119, 21ur-12279, 21ur-12378, 21ur-12468, 21ur-12485, 21ur-12496, 21ur-12499, 21ur-12567, 21ur-1261, 21ur-12719, 21ur-12748, 21ur-12798, 21ur-12807, 21ur-12852, 21ur-12859, 21ur-12998, 21ur-13, 21ur-13033, 21ur-13138, 21ur-13200, 21ur-13227, 21ur-13256,
21ur-13318, 21ur-13331, 21ur-13356, 21ur-13424, 21ur-13467, 21ur-13533, 21ur-1357, 21ur-1359, 21ur-13616, 21ur-13651, 21ur-1368, 21ur-13751, 21ur-138, 21ur-13884, 21ur-13946, 21ur-13979, 21ur-14023, 21ur-14027, 21ur-14129, 21ur-14207, 21ur-14295, 21ur-14312, 21ur-14318, 21ur-14492, 21ur-14590,
21ur-14678, 21ur-14704, 21ur-14718, 21ur-14724, 21ur-14806, 21ur-14817, 21ur-14870, 21ur-14944, 21ur-150, 21ur-15008, 21ur-15028, 21ur-15064, 21ur-15099, 21ur-15210, 21ur-15257, 21ur-15293, 21ur-15317, 21ur-15419, 21ur-15522, 21ur-15640, 21ur-15670, 21ur-1580, 21ur-1581, 21ur-1591, 21ur-1645,
21ur-168, 21ur-1815, 21ur-1867, 21ur-1908, 21ur-192, 21ur-206, 21ur-2216, 21ur-2237, 21ur-2239, 21ur-2296, 21ur-2361, 21ur-2427, 21ur-2459, 21ur-2462, 21ur-2469, 21ur-2599, 21ur-2771, 21ur-2786, 21ur-2830, 21ur-3019, 21ur-3150, 21ur-3250, 21ur-3255, 21ur-328, 21ur-3285,
21ur-3359, 21ur-356, 21ur-3625, 21ur-366, 21ur-3718, 21ur-3741, 21ur-3824, 21ur-3962, 21ur-3995, 21ur-409, 21ur-4109, 21ur-4138, 21ur-4225, 21ur-4427, 21ur-4553, 21ur-4612, 21ur-4706, 21ur-4887, 21ur-4977, 21ur-5, 21ur-5229, 21ur-5629, 21ur-5867, 21ur-5873, 21ur-5899,
21ur-592, 21ur-6072, 21ur-6081, 21ur-6137, 21ur-6138, 21ur-6144, 21ur-6245, 21ur-6279, 21ur-6356, 21ur-6496, 21ur-6499, 21ur-6602, 21ur-6681, 21ur-6692, 21ur-6715, 21ur-6721, 21ur-6736, 21ur-6749, 21ur-7216, 21ur-7304, 21ur-7318, 21ur-7330, 21ur-7586, 21ur-7600, 21ur-7725,
21ur-7749, 21ur-78, 21ur-7810, 21ur-7825, 21ur-7860, 21ur-7955, 21ur-8108, 21ur-8200, 21ur-8209, 21ur-8297, 21ur-844, 21ur-8451, 21ur-8481, 21ur-8587, 21ur-863, 21ur-865, 21ur-8766, 21ur-8796, 21ur-8832, 21ur-8870, 21ur-8889, 21ur-8961, 21ur-8976, 21ur-9015, 21ur-9242,
21ur-9319, 21ur-944, 21ur-9498, 21ur-9628, 21ur-9639, 21ur-9650, 21ur-9730, 21ur-9930, aakg-5, aars-1, aat-3, abcf-2, abcf-3, abhd-3.2, acin-1, acl-1, acl-6, aco-1, aco-2, acs-13, acs-17, acs-19, acs-2, acs-4, act-1,
act-2, acy-3, adbp-2, adh-1, adr-1, ags-3, agt-2, AH9.7, ahcy-1, ahsa-1, ain-1, aipl-1, aka-1, akap-1, akap-17A, akt-2, alg-1, alg-2, alg-5, algn-5, alh-1, alh-8, alh-9, allo-1, anmt-2,
anr-20, anr-43, ant-1.1, apa-2, apb-1, apd-3, aps-1, aqp-9, arf-1, ari-1.4, arp-11, arrd-18, arrd-19, arrd-20, arrd-21, arrd-22, asb-2, asd-1, asd-2, asg-2, ash-2, atad-3, atf-2, atf-4, atf-6,
atg-18, atgp-1, atp-1, atp-2, atp-3, attf-2, attf-3, atx-2, B0041.8, B0041.9, B0212.7, B0212.t1, B0228.7, B0244.t2, B0272.3, B0280.21, B0280.22, B0310.12, B0348.10, B0350.73, B0350.t1, B0361.13, B0365.10, B0365.8, B0393.10,
B0393.12, B0395.3, B0410.3, B0432.10, B0491.6, B0495.9, B0507.3, B0523.6, B0524.6, B0546.4, bag-1, bath-36, bath-42, bcat-1, bcc-1, bet-2, bmy-1, bop-1, bra-1, brc-1, btb-14, btbd-10, btf-1, bud-31, C01C4.5,
C01G10.7, C02B4.3, C02B4.8, C02B4.t1, C02B4.t2, C02D4.10, C02D4.15, C02D4.16, C02D4.5, C02D4.t1, C02F12.t1, C02F4.10, C02F4.11, C02F5.15, C03A3.2, C03B1.13, C03B1.16, C04A11.t1, C04A2.11, C04A2.14, C04A2.16, C04A2.9, C04A2.t1, C04C11.8, C04E7.t1,
C04G6.12, C04G6.2, C05B10.19, C05C10.3, C05D2.16, C05D2.17, C05G6.t1, C06A1.9, C06A5.3, C06A6.14, C06A6.2, C06B3.6, C06B3.7, C06E1.13, C06E4.4, C06E4.6, C06G1.t1, C06G4.t1, C07A12.19, C07A9.14, C07A9.9, C07E3.15, C07H6.2, C08B11.13, C08D8.3,
C08D8.6, C08E8.12, C08F8.13, C08F8.9, C08H9.16, C09B7.2, C09B9.80, C09B9.t1, C09E7.7, C09G9.1, C09H10.5, C10C6.8, C10F3.15, C10G8.9, C12C8.8, C14A11.9, C14B9.13, C14B9.t2, C14C10.8, C14F11.14, C14F11.16, C14F11.26, C14F11.29, C14F11.31, C14F11.t1,
C14F5.10, C14F5.11, C15C6.3, C15F1.15, C15H7.10, C16A3.11, C16A3.14, C16B8.t2, C16B8.t3, C16C10.4, C16C2.10, C16C2.7, C16C2.9, C16D9.10, C16D9.11, C16D9.13, C16E9.23, C17C3.22, C17C3.23, C17G1.11, C17G1.9, C17G10.11, C17G10.14, C17H12.2, C18A11.13,
C18A11.t1, C18A3.12, C18A3.14, C18B12.4, C18B12.9, C18B2.4, C18D11.3, C18E9.5, C18H7.16, C23H4.10, C23H4.11, C24G6.10, C24G6.12, C24H11.13, C24H11.2, C24H11.t1, C24H12.4, C25A1.16, C25F6.10, C25F6.12, C25F6.15, C26B2.12, C26B2.7, C26C6.12, C26C6.13,
C26C6.14, C26D10.4, C26F1.13, C26F1.14, C26F1.3, C27A2.10, C27A2.t1, C27C12.1, C27C12.4, C27D6.14, C27H5.9, C27H6.5, C28G1.2, C28G1.9, C28G1.t1, C29E6.12, C29E6.9, C29F3.7, C30C11.14, C30E1.9, C30F12.5, C32D5.8, C33A11.2, C33A11.5, C33A12.3,
C33A12.4, C33B4.4, C33D9.3, C33G3.12, C33G3.t2, C34B4.2, C34B7.1, C34C12.2, C34C12.8, C34D1.14, C34D1.7, C34D10.1, C34E10.10, C34F11.18, C34G6.13, C35A11.4, C35B8.6, C37A2.8, C37A2.t1, C37C3.16, C37C3.2, C37C3.9, C39E6.12, C39E9.12, C39F7.5,
C39F7.7, C40H5.13, C40H5.t1, C41C4.11, C41C4.15, C41C4.9, C41G11.15, C41G11.18, C41G11.20, C42D4.13, C42D4.17, C42D8.14, C42D8.t1, C43G2.25, C43G2.26, C43G2.27, C44C1.1, C44H4.12, C45B11.8, C45B11.9, C46C2.12, C46C2.2, C46C2.8, C46F11.8, C47C12.8,
C47E8.4, C47G2.4, C47G2.6, C48E7.1, C49F5.12, C49F5.9, C49F8.10, C49F8.5, C49F8.9, C50B6.3, C50F4.6, C50H2.13, C51E3.12, C51F7.3, C51F7.4, C52B9.16, C52E2.2, C52E4.14, C52E4.8, C53B7.3, C53B7.8, C53C7.t1, C53C7.t2, C54D2.14, C54E4.10,
C54E4.5, C54G4.16, C54H2.10, C55A6.1, C55A6.10, C56A3.4, C56A3.5, C56C10.15, C56G7.4, C56G7.t1, cab-1, cap-2, cav-2, cblc-1, cbp-1, ccar-1, ccch-1, ccch-3, cct-1, cct-6, cct-7, cct-8, ccz-1, cdc-48.1, cdc-6,
cdk-4, cdk-5, cdk-7, cdk-9, cdo-1, cebp-1, cec-1, cec-5, ced-5, ced-9, ceh-13, ceh-20, ceh-22, ceh-38, cel-1, cept-2, cert-1, cest-24, cfim-1, cgh-1, chd-7, chmp-7, chst-1, cids-2, citk-1,
citk-2, ckc-1, cld-1, clec-126, clec-186, clec-78, clh-5, clic-1, clpp-1, cls-2, cls-3, clsp-1, clu-1, cmk-1, cmtr-1, cnb-1, cnk-1, cnnm-2, cnt-1, coa-3, coel-1, cogc-3, col-10, col-101, col-117,
col-145, col-146, col-147, col-159, col-160, col-166, col-176, col-2, col-3, col-38, col-42, col-63, col-71, col-72, col-96, cox-4, cox-5A, cox-5B, cox-6A, cox-6B, cpf-2, cpn-3, cpr-3, cpr-4, cpr-9,
cpsf-1, cpt-2, cpz-1, cpz-2, crh-1, crh-2, cri-2, crt-1, csb-1, ctf-4, cts-1, cup-14, cutl-23, cyb-1, cyc-1, cyc-2.1, cyn-1, cyn-10, cyn-3, cyn-7, cyp-13A2, cyp-33C8, cysl-3, czw-1, D1005.10,
D1005.4, D1007.20, D1007.22, D1046.11, D1046.6, D1046.t1, D1086.3, D2021.5, D2021.6, D2023.1, D2023.12, D2024.15, D2030.2, D2092.13, D2096.14, D2096.7, dad-1, daf-16, daf-19, dagl-2, dap-1, dbt-1, dcn-1, dcp-66, ddo-2,
ddp-1, ddx-15, ddx-46, dgat-2, dhhc-9, dhs-2, dhs-25, dib-1, din-1, DL2.2, dlc-1, dld-1, dli-1, dlk-1, dnc-1, dnj-10, dnj-11, dnj-12, dnj-13, dnj-14, dnj-19, dnj-20, dnj-28, dnj-9, dnsn-1,
dod-21, dpf-3, dpm-3, dpsm-1, dpy-10, dpy-20, dpy-22, dpy-23, dpy-6, dpyd-1, drap-1, drr-2, dscc-1, DY3.11, DY3.12, DY3.9, dyn-1, E01G4.3, E02D9.1, E03E2.t1, E04F6.6, ears-2, eat-16, eat-6, ech-2,
ech-5, ecps-1, edc-4, eef-1A.1, eef-1A.2, eef-1B.1, eef-1G, eef-2, eel-1, eelo-1, eelo-2, efl-1, EGAP1.1, egg-5, egl-21, egl-30, egl-4, eif-2Bgamma, eif-3.B, eif-3.C, ekl-4, ekl-5, elb-1, elmd-1, elo-1,
elof-1, elt-1, elt-2, emb-1, emr-1, enee-1, enol-1, enpl-1, ent-2, eor-2, epc-1, epg-7, epg-8, epg-9, epic-1, epn-1, erfa-3, erh-1, ets-4, evl-14, exos-4.1, F01D4.5, F01D5.12, F01G12.15, F01G12.t1,
F01G4.6, F02C12.3, F02E9.5, F07A11.15, F07E5.5, F07H5.5, F08F3.12, F08F3.8, F08G12.3, F08G2.13, F08G2.15, F08G2.5, F09A5.11, F09A5.3, F09C8.2, F09E10.10, F09E10.14, F09E5.11, F09E5.18, F09E5.3, F09E5.9, F09G2.14, F09G2.2, F10C1.16, F10E9.11,
F10E9.4, F10E9.5, F10E9.7, F10G7.9, F11A1.t1, F11A1.t2, F11A10.6, F11A10.9, F11C1.12, F11C1.13, F11C7.9, F11E6.21, F12F6.11, F12F6.13, F12F6.14, F12F6.17, F13A7.14, F13C5.2, F13D11.13, F13D11.22, F13D11.9, F13D12.11, F13E6.1, F13G11.145, F13G3.10,
F13G3.14, F13H6.22, F13H6.25, F13H6.27, F13H6.6, F13H8.2, F14B4.t1, F15B9.14, F15B9.t1, F15G9.8, F15G9.t1, F15G9.t2, F16A11.13, F16A11.7, F16A11.9, F16B12.6, F16B4.4, F16F9.11, F16F9.6, F16F9.8, F16G10.14, F16G10.6, F17C11.15, F17C11.24, F17C11.4,
F17E5.2, F17H10.1, F18E3.11, F18E3.13, F18H3.1, F19B10.1, F19C6.11, F19C6.2, F19C6.4, F19H8.6, F19H8.t1, F20D12.12, F20H11.4, F21C10.10, F22A3.10, F22A3.16, F22B3.16, F22D3.4, F22D3.7, F22E12.10, F22E12.9, F22F1.9, F22F1.t6, F22F7.7, F25B4.13,
F25B4.4, F25D1.11, F25D7.8, F25E5.8, F25F6.2, F25F6.3, F25F6.4, F25F6.t1, F25F6.t2, F25H2.15, F25H9.7, F26A3.4, F26D11.1, F26E4.14, F26E4.16, F26F12.11, F26F12.15, F26F12.3, F26F2.7, F26F4.14, F27C1.16, F27C1.17, F27C1.2, F28A12.9, F28C10.3,
F28D1.13, F28F8.12, F28F8.t3, F29A7.3, F29A7.4, F29A7.6, F29B9.11, F29F11.19, F29G9.10, F30H5.4, F31B12.3, F31B12.6, F31B12.t1, F31D4.2, F31E8.12, F31E8.13, F31E8.14, F31E8.20, F31E8.8, F31F7.1, F31F7.5, F31F7.6, F32A11.1, F32A6.12, F32A6.t1,
F32B4.t1, F32B5.9, F32D8.13, F32E10.10, F32H2.13, F33A8.11, F33C8.7, F33C8.9, F35A5.8, F35D11.4, F35F10.1, F35F10.10, F35F11.4, F35H12.1, F35H8.10, F35H8.t1, F36A2.7, F36A2.9, F37A8.5, F37C4.5, F37F2.2, F37F2.4, F37H8.10, F37H8.8, F38A5.2,
F38B7.15, F38B7.16, F38B7.2, F38E1.6, F38E11.10, F38E11.14, F38E11.9, F38E9.8, F38G1.t2, F38H4.15, F39B2.14, F40B5.2, F40F11.3, F40F11.5, F40F11.6, F40F4.7, F40F9.14, F40F9.15, F41A4.3, F41A4.t1, F41D9.15, F41D9.t1, F41D9.t2, F41D9.t3, F42A10.11,
F42A10.12, F42A10.5, F42A10.t1, F42A10.t2, F42A9.11, F42C5.14, F42C5.16, F42D1.5, F42D1.7, F42F12.14, F42F12.t1, F42G10.4, F42G10.t1, F44A2.10, F44A2.t1, F44B9.11, F44D12.17, F44D12.18, F44E5.14, F44E5.4, F44E5.5, F44E7.17, F44E7.4, F44E7.9, F45B8.9,
F45D3.15, F45D3.16, F45D3.4, F45D3.8, F45H7.t1, F46B6.15, F46C5.10, F46F2.12, F46F3.10, F46F3.6, F46G11.11, F46G11.19, F46G11.4, F46G11.t1, F46G11.t2, F46H5.2, F47B10.11, F47D12.9, F47E1.15, F47E1.9, F47F6.13, F47F6.15, F47G4.13, F47G4.9, F47G6.t1,
F48A11.4, F48C1.12, F48C1.3, F48C11.6, F48C5.7, F48C5.8, F48F7.5, F48G7.4, F49D11.12, F49D11.t1, F49D11.t2, F52C9.10, F52C9.t1, F52D10.12, F52D10.7, F52H2.10, F52H2.14, F52H2.5, F52H2.t1, F52H2.t2, F53C11.5, F53C3.6, F53F10.7, F53G12.12, F53G12.16,
F53H1.4, F53H4.4, F54C4.4, F54C9.12, F54C9.14, F54C9.16, F54C9.17, F54D11.4, F54D5.22, F54D5.9, F54D8.7, F54E7.10, F54E7.11, F54F2.13, F54H12.9, F55A11.1, F55A11.10, F55A11.11, F55A11.13, F55C10.8, F55C5.12, F55F3.9, F55G7.6, F55G7.t2, F55H12.7,
F56A12.8, F56A8.10, F56A8.3, F56B3.11, F56C3.t1, F56C9.10, F56F10.10, F56F3.10, F56F3.11, F56G4.6, F56H11.11, F56H9.2, F57A10.2, F57A8.1, F57B1.10, F57B10.17, F57F5.7, F57F5.t1, F57G12.1, F57G12.6, F58A3.6, F58D5.5, F58G1.11, F59A6.11, F59A7.8,
F59B1.8, F59C12.10, F59C12.11, F59C12.9, F59C12.t3, F59C6.15, F59C6.18, F59C6.19, F59F5.9, F59G1.13, fah-1, fahd-1, famh-136, farl-11, fat-3, fau-1, fbxa-3, fbxa-33, fbxa-72, fbxa-90, fbxb-58, fbxb-85, fbxc-19, fbxc-29, fbxl-2,
fce-2, fdx-2, fib-1, fipp-1, fipr-17, fkb-6, fkh-7, frg-1, ftt-2, fust-1, gakh-1, gap-1, gar-2, gba-3, gcy-33, gda-1, gex-3, gfi-3, glam-1, glit-1, gln-3, glo-4, glr-6, gmeb-1, gmpr-1,
gmps-1, gob-1, gpap-1, gpx-5, grk-1, gsa-1, gst-13, gst-20, gst-27, gst-5, gsy-1, gtsf-1, H01A20.3, H01A20.4, H01G02.9, H06I04.11, H06I04.12, H06I04.13, H06I04.8, H06I04.9, H08J11.11, H08J11.13, H08J11.t3, H08J11.t4, H08J11.t5,
H09I01.2, H10E21.1, H18N23.2, H21P03.8, H28G03.2, H35N09.3, H35N09.t1, H35N09.t2, H36N01.1, H36N01.4, H37A05.6, H41C03.1, H41C03.3, hach-1, haf-3, har-1, hat-1, hel-1, hex-3, hgo-1, hif-1, hil-3, hint-3, his-24, his-35,
his-37, his-41, his-42, his-61, his-62, his-67, his-68, hlh-11, hlh-30, hmbx-1, hmg-1.1, hmg-1.2, hmg-11, hmg-6, hmgs-1, hpo-29, hpo-9, hpr-17, hpr-9, hrg-1, hrpa-1, hrpk-1, hrpu-1, hrpu-2, hsp-1,
hsp-110, hsp-3, hsp-60, hsp-90, hsr-9, hst-2, hst-6, htz-1, hut-1, hxk-2, hxk-3, hyl-2, hyls-1, icd-1, icd-2, idhb-1, idpc-3, ifbp-1, ife-2, ife-4, ifet-1, iff-2, ift-43, ift-81, ify-1,
ikke-1, ile-1, ile-2, ima-2, imb-3, immt-1, imp-2, ins-39, intk-1, ints-2, ints-4, inx-12, ipla-6, ipla-7, jhdm-1, jkk-1, jmjd-1.2, jmjd-4, jtr-1, jun-1, K01A12.9, K01A12.t2, K01A12.t4, K01A12.t5, K01A2.10,
K01G5.10, K02A4.11, K02A4.3, K02A4.4, K02A4.9, K02A4.t1, K02A6.3, K02C4.2, K02C4.7, K02C4.8, K02D10.4, K02D10.8, K02E7.6, K02F2.11, K02F2.5, K02F3.13, K02F3.2, K02G10.14, K02G10.9, K03B8.t1, K03C7.11, K03C7.14, K04A8.16, K04B12.2, K04B12.8,
K04C2.10, K04C2.11, K04C2.3, K04C2.t3, K04F10.1, K04G11.8, K04G7.1, K05F1.6, K06A4.13, K06A4.t1, K07A1.19, K07A1.t1, K07A9.5, K07C10.2, K07C10.6, K07C5.13, K07C5.3, K07D4.2, K07E3.4, K08B12.6, K08B12.7, K08B12.8, K08B5.4, K08B5.t2, K08E5.10,
K08E7.11, K08E7.12, K08E7.t1, K08F11.6, K08F11.7, K08F8.10, K08F8.8, K09A11.t1, K10C3.10, K10C3.9, K10D2.5, K10H10.11, K10H10.14, K11D2.4, K11H12.12, K11H12.13, K11H12.8, K12H4.5, kbp-4, kel-3, kgb-1, kin-1, kin-29, klc-1, klp-13,
knl-2, knl-3, kvs-3, kynu-1, larp-1, larp-5, lbp-9, ldp-1, lec-1, lec-4, lec-6, lem-2, lem-4, let-526, let-607, let-70, lev-9, lgc-25, lgg-1, lgg-2, lig-4, lin-13, lin-14, lin-23, lin-28,
lin-35, lin-36, lin-39, lin-40, lin-46, lin-49, lin-53, lin-54, lin-59, lin-66, lin-7, lin-9, linc-103, linc-105, linc-107, linc-108, linc-126, linc-2, linc-27, linc-43, linc-44, linc-48, linc-54, linc-69, linc-73,
linc-78, linc-81, linc-84, linc-91, linc-92, lit-1, LLC1.120, lmd-3, lmn-1, lmp-1, lntl-1, lpd-6, lpd-7, lpd-9, lpr-4, lron-10, lrpr-1, lsm-1, lsm-7, lst-5, lst-6, ltah-1.2, ltd-1, lys-8, M01E5.t1,
M02F4.12, M02F4.t1, M02F4.t2, M03C11.3, M04F3.4, M106.6, M117.11, M117.12, M163.12, M163.13, M163.15, M163.17, M163.19, M28.13, M60.4, M7.15, M88.10, maa-1, mab-20, maco-1, madd-3, madf-11, madf-9, malt-1, mans-1,
mans-3, maph-1.1, math-33, mbk-1, mcm-4, mcrs-1, mcu-1, mdf-2, mdh-2, mdl-1, mdt-1.2, mdt-19, mdt-22, mdt-26, mdt-6, mdt-9, meic-1, mekk-3, mel-26, memb-1, mes-2, met-1, metl-1, mev-1, mex-1,
mgrn-1, mics-1, micu-1, micu-3, mif-3, mif-4, mig-38, mig-5, mir-1831, mir-2214, mir-228, mir-229, mir-241, mir-353, mir-354, mir-47, mir-4929, mir-4936, mir-52, mir-53, mir-54, mir-55, mir-5547, mir-5549, mir-5595,
mir-56, mir-64, mir-65, mir-79, mir-80, mir-8186.2, mir-8209, mir-84, mir-90, misc-1, miz-1, mlk-1, mma-1, mnk-1, mob-2, mob-3, mog-4, mom-1, mpdu-1, mppb-1, mrck-1, mrg-1, mrp-2, mrp-5, mrpl-12,
mrpl-17, mrpl-23, mrpl-28, mrpl-40, mrpl-45, mrpl-49, mrpl-55, mrpr-1, mrps-17, mrps-21, mrps-28, mrps-31, mrps-7, mrt-2, mstr-1, mtcu-2, mtm-5, mtx-1, mut-15, mxl-3, myrf-1, myrf-2, nac-3, nap-1, nasp-2,
nath-10, nbet-1, ndab-2, ndc-80, ndk-1, ndua-8, ndub-8, nduc-2, nduf-2.2, nduf-9, nduv-3, ndx-6, nep-26, nfm-1, nfx-1, nfya-1, ngat-1, nhl-2, nhl-3, nhr-104, nhr-105, nhr-112, nhr-119, nhr-135, nhr-142,
nhr-237, nhr-25, nhr-255, nhr-256, nhr-291, nhr-3, nhr-31, nhr-32, nhr-34, nhr-35, nhr-40, nhr-43, nhr-47, nhr-48, nhr-49, nhr-50, nhr-57, nhr-58, nhr-68, nhr-80, nhx-5, nipi-3, nkb-3, nlp-24, nlp-31,
nlp-34, nmad-1, nmat-2, nob-1, nol-10, nol-58, nola-3, nosr-1, npp-12, npp-13, npp-14, npp-3, npp-6, npp-7, npp-8, npr-23, nprt-1, nra-2, nra-3, nrde-2, nrde-4, nrsn-1, nsf-1, nspc-17, ntl-11,
ntl-2.1, nucb-1, num-1, nurf-1, oac-46, oatr-1, orc-5, osgn-1, osm-11, ost-1, otub-2, pab-2, pabp-2, pafo-1, pak-2, par-2, par-5, pbrm-1, pbs-3, pcf-11, pcn-1, pcrg-1, pde-12, pde-2, pde-4,
pde-6, pdhk-2, pdi-2, pdi-3, pdi-6, pdtf-1, peb-1, perm-3, pfd-1, pgph-3, phip-1, phm-2, pig-1, pigm-1, piit-1, pin-2, pinn-1, pir-2, pix-1, pkg-2, pkhm-2, pld-1, plp-2, plrg-1, pms-2,
pmt-1, pmt-2, pola-1, polh-1, popl-1, ppcd-1, pph-4.1, ppk-3, ppm-1.A, ppm-1.G, ppm-1.H, ppm-2, pqbp-1.2, pqn-39, pqn-41, pqn-42, pqn-51, pqn-59, pqn-70, pqn-71, pqn-87, praf-3, prcc-1, prel-3, prk-2,
pro-1, prp-19, prp-40, prp-8, ptps-1, ptrn-1, puf-9, R01B10.7, R01H5.2, R01H5.t1, R02D5.16, R02D5.17, R02D5.20, R02D5.21, R02D5.22, R02D5.23, R03E1.5, R03E1.t1, R03E1.t2, R03E9.6, R03E9.7, R03E9.8, R03G5.6, R03G8.4, R04A9.t1,
R04B5.5, R04D3.t2, R04D3.t3, R04E5.9, R05F9.14, R05G6.5, R05H11.2, R05H11.4, R06C1.10, R06C1.4, R06C1.8, R07E3.4, R07E5.16, R08C7.11, R08C7.16, R08D7.8, R09B5.11, R106.6, R106.8, R107.5, R10E11.10, R11.t1, R11.t2, R11.t3, R11E3.1,
R12C12.13, R12C12.6, R12E2.13, R12E2.18, R13A5.16, R13A5.7, R13H4.13, R144.16, R151.11, R151.12, R160.11, R186.3, R186.8, rab-1, rab-11.1, rab-14, rab-18, rab-3, rab-5, rab-7, rabr-1, rae-1, ran-5, rbc-2, rbd-1,
rbg-1, rbg-3, rbm-25, rbm-39, rbr-2, rde-10, rde-8, reps-1, rfc-4, rfp-1, rga-1, rga-8, rgef-1, rgs-6, rheb-1, rhy-1, rib-2, ric-3, rme-4, rncs-1, rnf-121, rnp-6, rocf-1, rom-4, rpa-2,
rpb-11, rpl-10a, rpl-11.2, rpl-12, rpl-14, rpl-15, rpl-18A, rpl-22, rpl-23, rpl-23A.2, rpl-24, rpl-28, rpl-29, rpl-3, rpl-31, rpl-34, rpl-35, rpl-35A, rpl-36, rpl-37A, rpl-38, rpl-39, rpl-4, rpl-41.2, rpl-5,
rpl-6, rpl-7, rpl-7A, rpl-9, rpn-11, rpn-3, rpn-5, rpn-9, rpoa-1, rpr-1, rps-10, rps-12, rps-13, rps-14, rps-15, rps-15A, rps-18, rps-19, rps-20, rps-21, rps-23, rps-24, rps-26, rps-27A, rps-28,
rps-3, rps-3A, rps-4, rps-9, rpsa-1, rpt-2, rsd-3, rsl-24D1, rsp-1, rsp-2, rsp-6, rsp-7, rsr-1, rsu-1, rte-1, rtw-6, ruvb-1, ruvb-2, sac-2, sar-1, sas-4, sas-5, sax-1, sbt-1, scc-1,
scc-2, scl-2, sco-1, scpl-3, scpr-1, scyl-1, sdc-2, sdha-1, sec-15, sec-16A.2, sec-24.1, sec-3, sec-61.A, sec-61.B, sec-61.G, seip-1, sel-10, selt-1.1, sem-5, serp-1.1, set-16, set-21, set-26, set-4, sfxn-1.5,
sgt-1, simr-1, sip-1, sir-2.2, ska-3, skn-1, slc-25A42, slc-36.4, sld-2, slrp-1, sls-2.1, sls-2.14, sls-2.15, sls-2.16, sls-2.17, sls-2.18, sls-2.2, sls-2.3, sls-2.4, sls-2.5, sls-2.6, sls-2.8, sls-2.9, sly-1, sma-2,
sma-9, smgl-2, smr-1, sms-2, smu-1, smy-2, smy-3, sna-3, snb-1, snpc-3.4, snr-1, snr-4, snrp-3, snrp-40.1, snu-13, snx-13, somi-1, sop-2, sor-3, spas-1, spat-2, spc-1, spcs-2, spd-5, spe-39,
spe-46, spe-48, spgt-1, spig-18, spk-1, spn-4, sqd-1, sqv-3, srbc-3, sre-23, srh-16, srh-17, srh-2, srh-269, srh-76, sri-5, srlf-34, srlf-7, srp-7, srpa-68, srpr-1.1, srpr-1.2, srpr-2.2, srr-10, srx-21,
srz-62, sti-1, str-176, sucl-1, suco-1, sup-1, sup-17, sup-39, sup-5, sup-6, sup-7, supr-1, svh-5, swp-1, swsn-3, swsn-6, swsn-7, syd-2, syf-2, sym-3, sym-4, sys-1, syx-5, szy-20, T01B10.13,
T01C8.9, T01H3.7, T02E1.9, T03E6.13, T03E6.t1, T03F7.14, T03F7.8, T03G6.5, T03G6.t1, T04A8.17, T04C10.7, T04C10.8, T04C10.9, T04C12.18, T04C12.21, T04C12.22, T04C12.24, T04C12.27, T04C12.29, T06C12.16, T06D8.11, T06D8.17, T06D8.9, T06E4.17, T06E4.5,
T06E8.4, T06E8.6, T07A9.12, T07D3.12, T07E3.4, T07F10.3, T07H6.t2, T08B2.13, T08B2.t1, T08B6.64, T08G5.11, T08G5.18, T08G5.3, T09B4.t2, T10B10.11, T10B10.14, T10B10.4, T10B10.t1, T10B10.t2, T10B5.13, T10B5.3, T10B5.4, T10E10.11, T10G3.3, T12E12.44,
T13C5.6, T14B4.14, T14B4.15, T14F9.16, T14F9.19, T14F9.20, T14G11.1, T15B12.t1, T18D3.t1, T19A6.1, T19B4.8, T19B4.9, T19C3.11, T19E7.26, T19H5.4, T20D4.13, T20D4.3, T20F10.2, T20F7.1, T21B4.18, T21B4.19, T21B4.t1, T21G5.7, T22A3.11, T22A3.t1,
T22B7.7, T22C1.11, T22C1.17, T22F7.t1, T23F1.8, T23F1.9, T23F1.t1, T23F11.10, T23F6.3, T23G4.127, T23H2.3, T23H4.t1, T24A11.5, T24A11.8, T24B8.12, T24B8.22, T24B8.7, T24D3.2, T24E12.13, T24H10.1, T24H10.11, T24H7.6, T25C12.7, T25C12.8, T26A5.10,
T26A8.6, T26C11.t1, T26G10.1, T27A3.12, T27A3.9, T27A8.8, T27D1.4, T27D12.10, T27D12.8, T27E9.2, T27F2.6, T28A11.6, T28B11.1, T28B11.11, T28B11.12, T28B11.13, T28B11.14, T28B11.15, T28B11.17, T28B11.18, T28B11.2, T28B11.20, T28B11.21, T28B11.22, T28B11.23,
T28B11.24, T28B11.3, T28B11.6, T28B11.9, T28B4.14, T28B4.t1, T28B8.1, T28C12.10, T28D6.10, T28D6.13, T28D6.15, T28D9.1, T28D9.11, T28D9.13, T28F4.1, T28F4.4, taf-12, taf-4, tag-280, tag-281, tag-294, tag-325, tag-340, tag-52, tag-65,
tasp-1, tatn-1, tba-2, tbb-1, tbc-14, tbc-18, tdo-2, tent-5, thoc-5, thoc-7, thum-1, tim-1, timm-23, tin-9.2, tlp-1, tmed-10, tmem-107, tofu-1, tomm-20, top-2, tos-1, tpa-1, tpan-1, trap-2, trap-3,
tre-1, trm-1, trm-2A, tsn-1, tsp-21, tsr-2, ttb-1, ttc-7, ttr-45, tts-1, tub-2, twf-2, twk-33, twk-5, txdc-9, txt-18, ubc-25, ubc-3, ubc-6, ubc-7, ubq-1, ubq-2, ubql-1, ubxn-2, ubxn-3,
ucr-1, ucr-2.1, ucr-2.2, ufd-2, ufd-3, uggt-1, ugt-18, ugt-20, ugt-50, ugtp-1, unc-108, unc-112, unc-115, unc-14, unc-16, unc-23, unc-33, unc-37, unc-40, unc-76, unc-80, unc-84, unc-85, uncp-18, usp-39,
usp-4, vab-10, VB0365.1, VB0365.2, vbh-1, vdac-1, VF15C11L.1, VF15C11L.2, vgln-1, vha-1, vha-12, vha-13, vha-15, vha-8, vha-9, vhp-1, vig-1, vpr-1, vps-25, vps-32.1, vps-36, vps-37, vps-4, vps-51, vps-60,
vps-72, W01C8.13, W01C8.5, W01C9.6, W01G7.4, W01H2.11, W02B3.3, W02C12.4, W02H3.t1, W02H5.11, W02H5.17, W02H5.2, W03C9.11, W03C9.5, W03C9.9, W03C9.t1, W03F8.4, W03F9.1, W03G11.t1, W03H9.2, W04B5.3, W04B5.5, W04C9.2, W04C9.4, W04C9.6,
W04D2.14, W04D2.4, W04D2.7, W05B2.8, W06B11.7, W06B11.9, W06H8.12, W06H8.13, W06H8.14, W06H8.16, W06H8.17, W06H8.5, W06H8.6, W08E12.7, W08G11.6, W09D6.10, W09D6.t1, W09D6.t2, W09G10.t1, W09G10.t2, W09G10.t3, wapl-1, WBGene00016041, WBGene00017915, WBGene00017953,
WBGene00021803, WBGene00195249, wbp-4, wdr-23, wdr-46, wee-1.3, wht-3, wip-1, wrm-1, wrt-3, wshc-2, wts-1, wve-1, wwp-1, xbp-1, xnd-1, Y105C5A.1268, Y105C5A.1272, Y105C5B.t1, Y105C5B.t4, Y106G6E.7, Y110A7A.24, Y111B2A.12, Y111B2A.32, Y111B2A.33,
Y111B2A.34, Y119D3B.12, Y11D7A.10, Y15E3A.11, Y15E3A.13, Y15E3A.8, Y17G7B.18, Y17G9B.5, Y18D10A.3, Y18D10A.4, Y22D7AL.10, Y24D9A.10, Y24D9A.6, Y24D9A.7, Y24D9A.9, Y25C1A.8, Y32B12B.2, Y34B4A.15, Y34B4A.7, Y37A1B.330, Y37A1B.331, Y37A1B.332, Y37A1B.333, Y37A1B.336, Y37A1B.337,
Y37B11A.3, Y37B11A.5, Y37D8A.4, Y37E11AM.2, Y37E3.20, Y37E3.29, Y38A10A.10, Y38A10A.8, Y38C1AA.1, Y38F2AR.14, Y38F2AR.16, Y39A1A.21, Y39A1A.22, Y39A1A.28, Y39B6A.37, Y39B6A.43, Y39B6A.5, Y39B6A.70, Y39B6A.t9, Y39E4B.6, Y39G10AR.11, Y39G10AR.24, Y39G8B.2, Y40C5A.16, Y40C5A.17,
Y41C4A.11, Y41C4A.17, Y41C4A.23, Y41C4A.24, Y41C4A.9, Y41D4A.4, Y41D4A.6, Y41D4B.4, Y41E3.459, Y41E3.7, Y43B11AR.7, Y43F4A.5, Y43F4A.6, Y43F4A.t2, Y43F8B.2, Y43F8C.22, Y43F8C.3, Y44A6C.4, Y46E12BL.9, Y47D3A.1, Y48A6B.3, Y48B6A.18, Y48B6A.21, Y48B6A.23, Y48G8AL.19,
Y49F6B.2, Y50D4C.10, Y50D4C.9, Y51F10.7, Y51H4A.939, Y51H7BR.9, Y51H7BR.t1, Y53C12B.8, Y53F4B.11, Y53F4B.47, Y53F4B.48, Y53F4B.9, Y53G8AL.3, Y53G8AM.8, Y54E10A.26, Y54E10A.29, Y54G11A.17, Y54G11A.2, Y54G2A.26, Y54G2A.58, Y54G2A.68, Y54G2A.69, Y55B1AR.2, Y55F3AR.2, Y55F3BR.16,
Y55F3BR.17, Y55F3BR.6, Y55F3BR.9, Y55F3BR.t1, Y56A3A.33, Y57A10A.13, Y57A10A.14, Y57A10A.38, Y57E12AL.1, Y57E12AL.6, Y57G11C.1146, Y57G11C.3, Y59A8B.24, Y59A8B.37, Y59E1B.5, Y59E1B.t2, Y59E9AL.36, Y61A9LA.10, Y62E10A.13, Y62E10A.20, Y62F5A.12, Y65A5A.26, Y65A5A.t2, Y65A5A.t3, Y65A5A.t4,
Y65B4BR.10, Y67A10A.14, Y67D2.2, Y67D8A.7, Y67D8C.16, Y67H2A.2, Y71F9AL.19, Y71F9AL.21, Y71F9AL.9, Y71F9AM.7, Y71F9AR.2, Y71G12B.35, Y71H2AM.20, Y71H2AM.3, Y73B6BL.282, Y73B6BL.284, Y73B6BL.29, Y73F8A.1160, Y73F8A.1162, Y74C9A.6, Y75B12B.11, Y75B12B.12, Y75B12B.16, Y75B8A.23, Y75B8A.28,
Y75B8A.31, Y75B8A.49, Y76A2B.10, Y77E11A.7, Y7A9D.62, Y7A9D.63, Y7A9D.65, Y7A9D.t2, Y82E9BR.27, Y82E9BR.3, Y82E9BR.30, Y82E9BR.t1, Y87G2A.1, Y87G2A.18, Y94H6A.3, Y97E10AR.1, Y97E10C.1, ZC13.1, ZC190.14, ZC21.10, ZC443.3, ZC443.8, ZC449.10, ZC449.t1, ZC47.8,
ZC477.3, ZC506.1, zfp-1, zfp-3, zig-1, zip-1, zip-2, zip-4, zip-9, zipt-11, zipt-9, ZK1290.22, ZK1290.5, ZK154.t5, ZK20.8, ZK20.9, ZK265.10, ZK265.11, ZK377.13, ZK470.2, ZK484.10, ZK484.6, ZK484.9, ZK546.18, ZK546.19,
ZK563.8, ZK563.t1, ZK593.13, ZK593.14, ZK6.8, ZK643.9, ZK678.t1, ZK688.5, ZK697.16, ZK783.8, ZK783.t1, ZK795.2, ZK795.3, ZK822.t1, ZK829.13, ZK829.7, ZK899.1, ZK899.10, ZK899.9, ZK899.t1, ZK970.10, ZK970.11, ZK994.7, ZK994.t2, zoo-1,
ztf-13, ztf-2, ztf-7, zyg-11
